multiple synostoses syndrome 4
Xenopus laevis, Alliance of Genome Resources disease annotations

A multiple synostoses syndrome that is characterized by fusion of carpal and tarsal bones, as well as conductive hearing loss and that has material basis in heterozygous mutation in the GDF6 gene on chromosome 8q22.

Identifier: DOID:0081320
Synonyms: SYNS4
Parent terms: is a multiple synostoses syndrome
Evidence codes: IEA electronic annotation

Associated genes (2):
- gdf6.L (growth differentiation factor 6 L homeolog): implicated via orthology, IEA based on GDF6 (Hsa)
- gdf6.S (growth differentiation factor 6 S homeolog): implicated via orthology, IEA based on GDF6 (Hsa)
